# BAT3 complex binding

Organism: Canis lupus familiaris
Source: Gene Ontology annotations
Aspect: molecular function
Evidence codes: IEA electronic annotation

Binding to a BAT3 complex.

Genes annotated directly: enables, IEA (4):
AMFR SGTA USP13 VCP

Identifier: GO:1904288
Synonyms: Bag6 complex binding; BAG6-UBL4A-TRC35 complex binding
Parent terms: is a protein-containing complex binding
